Organism: Sus scrofa
Source: Gene Ontology annotations
Aspect: biological process
Evidence codes: IBA biological aspect of ancestor; IEA electronic annotation; IMP mutant phenotype; ISS sequence or structural similarity

Genes annotated directly (4):
- GDF2 (growth differentiation factor 2): involved in, IBA; IEA
- PRL (prolactin): involved in, IMP (occurs in aortic endothelial cell) PMID:24530842
- TGFBR1 (transforming growth factor beta receptor 1): involved in, ISS
- VEGFA (vascular endothelial growth factor A): involved in, IEA; ISS

Genes annotated directly: involved in, IEA (26):
- AGGF1 (angiogenic factor with G-patch and FHA domains 1)
- AKT3 (AKT serine/threonine kinase 3)
- ANG (angiogenin)
- BMP6 (bone morphogenetic protein 6)
- CCL11 (chemokine (C-C motif) ligand 11)
- CCL26 (C-C motif chemokine ligand 26)
- CDH13 (cadherin 13)
- EGF (epidermal growth factor)
- EMC10 (ER membrane protein complex subunit 10)
- F3 (coagulation factor III, tissue factor)
- HMGB2 (high mobility group box 2)
- HTR2B (5-hydroxytryptamine receptor 2B)
- IL10 (interleukin 10)
- ITGB3 (integrin subunit beta 3)
- KDR (kinase insert domain receptor)
- NRAS (NRAS proto-oncogene, GTPase)
- PDGFB (platelet derived growth factor subunit B)
- PIK3CD (phosphatidylinositol-4,5-bisphosphate 3-kinase catalytic subunit delta)
- PLXNB3 (plexin B3)
- PPP1R16B (protein phosphatase 1 regulatory subunit 16B)
- PRKCA (protein kinase C alpha)
- PRKD2 (protein kinase D2)
- SCG2 (secretogranin II)
- STAT5A (signal transducer and activator of transcription 5A)
- WNT5A (Wnt family member 5A)
- ZNF580 (zinc finger protein 580)

Further genes annotated to more specific terms (13):
ADAM17, AGTR1, APLN, APLNR, FGFBP1, FGFR1, HMOX1, JCAD, MDK, NUS1, PLCG1, SIRT6, SP1

GO term: positive regulation of endothelial cell proliferation
Any process that activates or increases the rate or extent of endothelial cell proliferation.
Identifier: GO:0001938
Synonyms: up regulation of endothelial cell proliferation; up-regulation of endothelial cell proliferation; upregulation of endothelial cell proliferation
Parent terms: is a regulation of endothelial cell proliferation; is a positive regulation of epithelial cell proliferation
Regulates: positively regulates endothelial cell proliferation
Child terms with annotated genes: positive regulation of blood vessel endothelial cell proliferation involved in sprouting angiogenesis (7); positive regulation of vascular endothelial cell proliferation (8)
